# vagus nerve morphogenesis

Organism: Mus musculus
Source: Gene Ontology annotations
Aspect: biological process
Evidence codes: IMP mutant phenotype

The process in which the anatomical structure of the vagus nerve is generated and organized. This nerve is primarily sensory but also has visceromotor components. It originates in the brain stem and controls many autonomic functions of the heart, lungs, stomach, pharynx, larynx, trachea, esophagus and other gastrointestinal tract components. It controls some motor functions such as speech. The sensory branches mediate sensation from the pharynx, larynx, thorax and abdomen; it also innervates taste buds in the epiglottis.

Genes annotated directly (2):
- Plxna4 (plexin A4): acts upstream of or within, IMP PMID:15814794
- Tbx1 (T-box 1): acts upstream of or within, IMP PMID:20939858

Identifier: GO:0021644
Parent terms: is a cranial nerve morphogenesis; part of vagus nerve development
